Organism: Homo sapiens
Source: TransmiR v3, ChIP-seq

Level 1: binding at a predicted promoter (292):
hsa-mir-12119 hsa-mir-26b hsa-mir-615 hsa-mir-6840 hsa-mir-6885 hsa-mir-5696 hsa-mir-6081 hsa-mir-4442 hsa-mir-4759 hsa-mir-23a hsa-mir-3620 hsa-mir-4514 hsa-mir-569 hsa-mir-4709 hsa-mir-3914-2 hsa-mir-149 hsa-mir-548e hsa-mir-3913-2 hsa-mir-3667 hsa-mir-4692 hsa-mir-4439 hsa-mir-3064 hsa-mir-3652 hsa-mir-3678 hsa-mir-4270
hsa-mir-3180-1 hsa-mir-5004 hsa-mir-6083 hsa-mir-641 hsa-mir-6749 hsa-mir-4667 hsa-mir-3913-1 hsa-mir-12136 hsa-mir-4470 hsa-mir-4520-2 hsa-mir-568 hsa-mir-6073 hsa-mir-4647 hsa-let-7g hsa-mir-7844 hsa-mir-6778 hsa-mir-3977 hsa-mir-491 hsa-mir-6737 hsa-mir-4745 hsa-mir-3618 hsa-mir-7155 hsa-mir-5587 hsa-mir-8065 hsa-mir-580
hsa-mir-10397 hsa-mir-3150a hsa-mir-922 hsa-mir-3692 hsa-mir-4511 hsa-mir-1255a hsa-mir-6764 hsa-mir-30b hsa-mir-4512 hsa-mir-6129 hsa-mir-3176 hsa-mir-7703 hsa-mir-3180-3 hsa-mir-6838 hsa-mir-563 hsa-mir-6832 hsa-mir-1-2 hsa-mir-6757 hsa-let-7f-1 hsa-mir-4713 hsa-mir-3135a hsa-mir-3180-2 hsa-mir-626 hsa-mir-7156 hsa-mir-219b
hsa-mir-6777 hsa-mir-3679 hsa-mir-7845 hsa-mir-6510 hsa-mir-1236 hsa-mir-190a hsa-mir-590 hsa-mir-6511b-1 hsa-mir-9899 hsa-mir-4440 hsa-mir-7114 hsa-mir-1306 hsa-mir-449b hsa-mir-3143 hsa-mir-6819 hsa-mir-3610 hsa-mir-3140 hsa-mir-10393 hsa-mir-1180 hsa-mir-342 hsa-mir-548s hsa-mir-1244-1 hsa-mir-12120 hsa-mir-6721 hsa-mir-548au
hsa-mir-26a-2 hsa-mir-4710 hsa-mir-3661 hsa-mir-4449 hsa-mir-4504 hsa-mir-6858 hsa-mir-10394 hsa-mir-625 hsa-mir-4737 hsa-mir-3617 hsa-mir-22 hsa-mir-4754 hsa-mir-1297 hsa-mir-378i hsa-mir-6833 hsa-mir-133a-1 hsa-mir-5787 hsa-mir-6770-1 hsa-mir-4784 hsa-mir-6773 hsa-mir-375 hsa-mir-7111 hsa-mir-4522 hsa-mir-21 hsa-mir-6831
hsa-mir-3059 hsa-mir-3960 hsa-mir-4279 hsa-mir-3909 hsa-mir-12130 hsa-mir-6784 hsa-mir-3917 hsa-mir-33b hsa-mir-4663 hsa-mir-658 hsa-mir-4999 hsa-mir-3665 hsa-mir-3115 hsa-mir-5186 hsa-mir-219a-1 hsa-mir-602 hsa-mir-765 hsa-mir-6511a-2 hsa-mir-612 hsa-mir-23b hsa-mir-3181 hsa-mir-5047 hsa-mir-548f-3 hsa-mir-3714 hsa-mir-4312
hsa-mir-558 hsa-mir-9-2 hsa-mir-12132 hsa-mir-548c hsa-mir-3145 hsa-mir-942 hsa-mir-6810 hsa-mir-718 hsa-mir-4734 hsa-mir-1284 hsa-mir-5692a-2 hsa-mir-15a hsa-mir-876 hsa-mir-4796 hsa-mir-1302-2 hsa-mir-6511a-1 hsa-mir-3124 hsa-mir-129-2 hsa-mir-6770-2 hsa-mir-191 hsa-mir-4712 hsa-mir-1231 hsa-mir-6786 hsa-mir-3919 hsa-mir-6080
hsa-mir-9851 hsa-mir-4803 hsa-mir-3691 hsa-mir-27b hsa-mir-1258 hsa-mir-4774 hsa-mir-639 hsa-mir-6865 hsa-mir-6783 hsa-mir-593 hsa-mir-6780a hsa-mir-4743 hsa-mir-1224 hsa-mir-6816 hsa-mir-449a hsa-mir-147a hsa-mir-12124 hsa-mir-3180-5 hsa-mir-4638 hsa-mir-3134 hsa-mir-6089-1 hsa-mir-8066 hsa-mir-4441 hsa-mir-6801 hsa-mir-3202-1
hsa-mir-3616 hsa-mir-27a hsa-mir-4728 hsa-mir-6529 hsa-mir-4641 hsa-mir-3188 hsa-mir-1282 hsa-mir-6762 hsa-mir-2467 hsa-mir-5188 hsa-mir-1288 hsa-mir-6505 hsa-mir-5010 hsa-mir-4794 hsa-mir-12135 hsa-mir-6835 hsa-mir-30d hsa-mir-1843 hsa-mir-146b hsa-mir-16-1 hsa-mir-564 hsa-mir-5191 hsa-mir-1825 hsa-mir-10395 hsa-mir-92b
hsa-mir-1271 hsa-mir-873 hsa-mir-624 hsa-mir-6750 hsa-mir-4690 hsa-mir-3201 hsa-mir-629 hsa-mir-103a-2 hsa-mir-24-1 hsa-mir-3658 hsa-mir-4761 hsa-mir-3153 hsa-mir-3613 hsa-mir-24-2 hsa-mir-4747 hsa-mir-10392 hsa-mir-197 hsa-mir-5192 hsa-mir-1908 hsa-mir-11399 hsa-mir-1303 hsa-mir-8072 hsa-mir-1184-1 hsa-mir-6884 hsa-mir-6823
hsa-mir-2861 hsa-mir-2277 hsa-let-7a-1 hsa-mir-577 hsa-mir-661 hsa-mir-4304 hsa-mir-4530 hsa-mir-1301 hsa-mir-449c hsa-mir-5002 hsa-mir-4716 hsa-mir-1305 hsa-mir-670 hsa-mir-6747 hsa-mir-6767 hsa-mir-1302-10 hsa-mir-5582 hsa-mir-616 hsa-mir-6864 hsa-mir-12117 hsa-mir-6790 hsa-mir-1538 hsa-mir-9898 hsa-mir-6859-2 hsa-mir-3199-1
hsa-mir-1537 hsa-mir-4486 hsa-mir-5693 hsa-mir-548at hsa-mir-425 hsa-mir-6883 hsa-mir-12127 hsa-mir-3193 hsa-mir-1302-3 hsa-mir-1225 hsa-mir-4666a hsa-mir-4672 hsa-mir-4640 hsa-mir-1539 hsa-mir-6770-3 hsa-let-7d hsa-mir-671

Level 2: binding at a promoter supported by high-throughput data (280):
hsa-let-7i, hsa-mir-101-1, hsa-mir-103a-1, hsa-mir-106b, hsa-mir-107, hsa-mir-1178, hsa-mir-1181, hsa-mir-1183, hsa-mir-1226, hsa-mir-1248, hsa-mir-1253, hsa-mir-1254-1, hsa-mir-1255b-2, hsa-mir-1268b, hsa-mir-1270, hsa-mir-1278, hsa-mir-128-1, hsa-mir-1285-1, hsa-mir-1289-1, hsa-mir-1290, hsa-mir-1291, hsa-mir-1292, hsa-mir-1293, hsa-mir-1296, hsa-mir-1302-11,
hsa-mir-1304, hsa-mir-130b, hsa-mir-1343, hsa-mir-140, hsa-mir-141, hsa-mir-148b, hsa-mir-151a, hsa-mir-15b, hsa-mir-16-2, hsa-mir-186, hsa-mir-1909, hsa-mir-1914, hsa-mir-195, hsa-mir-200c, hsa-mir-2278, hsa-mir-2355, hsa-mir-25, hsa-mir-301a, hsa-mir-301b, hsa-mir-30c-1, hsa-mir-30e, hsa-mir-3116-1, hsa-mir-3121, hsa-mir-3122, hsa-mir-3128,
hsa-mir-3130-2, hsa-mir-3136, hsa-mir-3137, hsa-mir-3157, hsa-mir-3160-1, hsa-mir-3162, hsa-mir-3173, hsa-mir-3174, hsa-mir-3175, hsa-mir-3177, hsa-mir-3178, hsa-mir-3184, hsa-mir-3192, hsa-mir-3198-2, hsa-mir-3199-2, hsa-mir-3200, hsa-mir-320b-2, hsa-mir-33a, hsa-mir-3605, hsa-mir-3607, hsa-mir-361, hsa-mir-3611, hsa-mir-3614, hsa-mir-3615, hsa-mir-3654,
hsa-mir-3655, hsa-mir-3656, hsa-mir-3657, hsa-mir-3662, hsa-mir-3671, hsa-mir-3677, hsa-mir-3684, hsa-mir-378j, hsa-mir-3912, hsa-mir-3936, hsa-mir-3940, hsa-mir-3942, hsa-mir-3973, hsa-mir-423, hsa-mir-4263, hsa-mir-4292, hsa-mir-4295, hsa-mir-4315-1, hsa-mir-4315-2, hsa-mir-4422, hsa-mir-4434, hsa-mir-4438, hsa-mir-4444-1, hsa-mir-4447, hsa-mir-4448,
hsa-mir-4453, hsa-mir-4467, hsa-mir-4473, hsa-mir-4474, hsa-mir-4485, hsa-mir-4489, hsa-mir-4498, hsa-mir-4515, hsa-mir-454, hsa-mir-4633, hsa-mir-4642, hsa-mir-4646, hsa-mir-4651, hsa-mir-4657, hsa-mir-4677, hsa-mir-4691, hsa-mir-4695, hsa-mir-4698, hsa-mir-4706, hsa-mir-4707, hsa-mir-4720, hsa-mir-4723, hsa-mir-4726, hsa-mir-4727, hsa-mir-4730,
hsa-mir-4733, hsa-mir-4738, hsa-mir-4741, hsa-mir-4744, hsa-mir-4748, hsa-mir-4749, hsa-mir-4750, hsa-mir-4751, hsa-mir-4753, hsa-mir-4755, hsa-mir-4762, hsa-mir-4764, hsa-mir-4766, hsa-mir-4771-2, hsa-mir-4779, hsa-mir-4781, hsa-mir-4782, hsa-mir-4786, hsa-mir-4793, hsa-mir-4797, hsa-mir-4804, hsa-mir-484, hsa-mir-497, hsa-mir-499a, hsa-mir-5001,
hsa-mir-5003, hsa-mir-5009, hsa-mir-5088, hsa-mir-5089, hsa-mir-5090, hsa-mir-5091, hsa-mir-5094, hsa-mir-5187, hsa-mir-544b, hsa-mir-548al, hsa-mir-548am, hsa-mir-548aw, hsa-mir-548d-1, hsa-mir-548l, hsa-mir-548t, hsa-mir-548u, hsa-mir-550a-2, hsa-mir-551b, hsa-mir-553, hsa-mir-554, hsa-mir-555, hsa-mir-5581, hsa-mir-5583-2, hsa-mir-5585, hsa-mir-559,
hsa-mir-562, hsa-mir-5682, hsa-mir-5706, hsa-mir-571, hsa-mir-578, hsa-mir-586, hsa-mir-589, hsa-mir-6079, hsa-mir-611, hsa-mir-6125, hsa-mir-613, hsa-mir-6132, hsa-mir-6133, hsa-mir-623, hsa-mir-627, hsa-mir-628, hsa-mir-630, hsa-mir-632, hsa-mir-636, hsa-mir-638, hsa-mir-643, hsa-mir-644a, hsa-mir-647, hsa-mir-648, hsa-mir-6501,
hsa-mir-6506, hsa-mir-6508, hsa-mir-6514, hsa-mir-6515, hsa-mir-6516, hsa-mir-659, hsa-mir-664a, hsa-mir-664b, hsa-mir-6734, hsa-mir-6735, hsa-mir-6739, hsa-mir-6741, hsa-mir-6743, hsa-mir-6748, hsa-mir-6751, hsa-mir-6752, hsa-mir-6755, hsa-mir-6758, hsa-mir-6759, hsa-mir-6766, hsa-mir-6769a, hsa-mir-6776, hsa-mir-6779, hsa-mir-6780b, hsa-mir-6782,
hsa-mir-6785, hsa-mir-6791, hsa-mir-6793, hsa-mir-6797, hsa-mir-6798, hsa-mir-6802, hsa-mir-6803, hsa-mir-6804, hsa-mir-6805, hsa-mir-6817, hsa-mir-6818, hsa-mir-6825, hsa-mir-6826, hsa-mir-6834, hsa-mir-6839, hsa-mir-6844, hsa-mir-6854, hsa-mir-6857, hsa-mir-6859-1, hsa-mir-6859-3, hsa-mir-6862-1, hsa-mir-6862-2, hsa-mir-6866, hsa-mir-6868, hsa-mir-6873,
hsa-mir-6877, hsa-mir-6879, hsa-mir-6882, hsa-mir-6888, hsa-mir-6889, hsa-mir-6890, hsa-mir-6894, hsa-mir-6895, hsa-mir-7-1, hsa-mir-7106, hsa-mir-7113, hsa-mir-760, hsa-mir-761, hsa-mir-762, hsa-mir-766, hsa-mir-7851, hsa-mir-7855, hsa-mir-7974, hsa-mir-7976, hsa-mir-8057, hsa-mir-8063, hsa-mir-8075, hsa-mir-8077, hsa-mir-8485, hsa-mir-877,
hsa-mir-924, hsa-mir-93, hsa-mir-933, hsa-mir-940, hsa-mir-943

Transcription factor: MRTFA (myocardin related transcription factor A)
